Organism: Homo sapiens
Source: Alliance of Genome Resources disease annotations
Evidence codes: IAGP association of genotype and phenotype

Associated genes (1):
- DDOST (dolichyl-diphosphooligosaccharide--protein glycosyltransferase non-catalytic subunit): implicated, IAGP

Disease: congenital disorder of glycosylation Ir
A congenital disorder of glycosylation I that is characterized by failure to thrive, developmental delay, hypotonia, strabismus and hepatic dysfunction and has material basis in compound heterozygous mutation in the DDOST gene on chromosome 1p36.
Identifier: DOID:0080569
Synonyms: CDG1R; congenital disorder of glycosylation 1R; congenital disorder of glycosylation type 1R; congenital disorder of glycosylation, type Ir; DDOST-congenital disorder of glycosylation
Parent terms: is a congenital disorder of glycosylation type I; is a autosomal recessive disease
